peptidyl-serine octanoylation
Mus musculus, Gene Ontology annotations

The octanoylation of peptidyl-serine to form peptidyl-O3-octanoyl-L-serine, typical of the protein ghrelin.

Identifier: GO:0018191
Parent terms: is a protein octanoylation
Aspect: biological process
Evidence codes: IDA direct assay; ISO sequence orthology

Genes annotated directly (1):
- Mboat4 (membrane bound O-acyltransferase domain containing 4): involved in, IDA PMID:18267071; IDA PMID:18443287; IDA PMID:18669668; IDA PMID:19501572; 3 more
